lactic acid secretion (GO:0046722)
Rattus norvegicus, miEAA, GO Annotations indirect mature

microRNAs (2):
rno-let-7a-5p, rno-miR-18a-5p
